Organism: Mus musculus
Source: Mouse Genome Informatics, Mammalian Phenotype annotations of single-gene genotypes

Genes whose perturbation gives this phenotype (13):
- Ppp1r13l (protein phosphatase 1, regulatory subunit 13 like): Ppp1r13l<tm1.1Xlu>/Ppp1r13l<tm1.1Xlu> PMID:25691752
- Sptb (spectrin beta, erythrocytic): Sptb<ja>/Sptb<ja> PMID:10772878
- Proc (protein C): Proc<tm1Fjc>/Proc<tm1Fjc> PMID:9788960
- Spta1 (spectrin alpha, erythrocytic 1): Spta1<sph-Dem>/Spta1<sph-Dem> PMID:10772878; Spta1<sph-2Bc>/Spta1<sph-2Bc> PMID:10772878; Spta1<sph-ha>/Spta1<sph-ha> PMID:10772878; 1 more
- F3 (coagulation factor III, tissue factor): F3<tm1Dwr>/F3<tm1Dwr> PMID:15961065
- Ank1 (ankyrin 1, erythroid): Ank1<nb>/Ank1<nb> PMID:10772878
- Jup (junction plakoglobin): Jup<tm1Kem>/Jup<tm1Kem> PMID:8954745
- Serpinc1 (serine (or cysteine) peptidase inhibitor, clade C (antithrombin), member 1): Serpinc1<tm1Dwr>/Serpinc1<tm1Dwr> PMID:14592998; Serpinc1<tm1Dwr>/Serpinc1<+> PMID:14592998
- Abca5 (ATP-binding cassette, sub-family A member 5): Abca5<tm1Akya>/Abca5<tm1Akya> PMID:15870284
- Pdlim7 (PDZ and LIM domain 7): Pdlim7<Gt(OST445990)Lex>/Pdlim7<+> PMID:24278323; Pdlim7<Gt(OST445990)Lex>/Pdlim7<Gt(OST445990)Lex> PMID:24278323
- Rhbdf1 (rhomboid 5 homolog 1): Rhbdf1<tm1.1Mfm>/Rhbdf1<tm1.1Mfm> PMID:23969955
- E2f3 (E2F transcription factor 3): E2f3<tm1Lees>/E2f3<tm1Lees> PMID:11909960
- Gas2l3 (growth arrest-specific 2 like 3): Gas2l3<tm1d(EUCOMM)Hmgu>/Gas2l3<tm1d(EUCOMM)Hmgu> PMID:28698371

Further genes annotated to more specific terms (9):
Myh6, Foxp3, Ackr3, Ahr, Tgfb1, Mir1a-2, Trex1, Nexn, Sema3a

Phenotype: abnormal cardiac thrombosis
any anomaly in the formation or presence of one or more thrombi in the heart
Identifier: MP:0020409
Synonyms: abnormal heart thrombosis
Parent terms: is a abnormal thrombosis
Child terms with annotated genes: abnormal atrial thrombosis (12); abnormal ventricular thrombosis (3)
